Gaucher's disease type I
Homo sapiens, Alliance of Genome Resources disease annotations

A Gaucher's disease characterized by absence of primary central nervous system involvement that has material basis homozygous or compound heterozygous mutation in the GBA1 gene on chromosome 1q22.

Identifier: DOID:0110957
Synonyms: Gaucher's disease, type 1; Gaucher disease, noncerebral juvenile; Gaucher disease, non neuronopathic form; Gaucher disease type 1; Gaucher disease, type I; GD1
Parent terms: is a Gaucher's disease
Evidence codes: IAGP association of genotype and phenotype; IEA electronic annotation

Associated genes (1):
- GBA1 (glucosylceramidase beta 1): implicated, IAGP | implicated via orthology, IEA based on Gba1 (Mmu)
